# ZNF728 (zinc finger protein 728)

Organism: Homo sapiens
Source: ChEA3 tissue library, skin
Content: genes co-expressed with the factor in samples of this tissue

Co-expressed genes (300):
DGKK, L1TD1, VN1R93P, RP11-313J2.1, ERVV-1, PRM1, CTD-2561J22.2, LL0XNC01-16G2.1, VN1R85P, NAP1L3, DNMT3B, BNIP3P9, SUPT20HL2, ERVV-2, LRRC3B, BNIP3P22, USP9X, LIN28B, BNIP3P34, RP11-420K14.3, PCYT1B, RP11-21I4.3, ANKRD18CP, TBX22, ZDHHC22,
WNK3, PIM2, AF165138.7, TERF1, AC124312.1, ZNF730, ZNF92, PSIP1, ANOS1, LIN28A, ZFP42, SCG3, SYT4, CNMD, BEND4, VWDE, TEX15, H2BC14, UNC5D, BNIP3P17, GET1P1, SET, PPP1R17, ZNF676, CENPVL1,
RP11-141O19.1, APELA, NR6A1, KLHL4, POLR3G, AASS, NLGN4X, RAB39A, SEPHS1, MSH2, JAKMIP2, ZIC3, USP44, ZNF732, CAMKV, BNIP3P24, STRBP, CEBPZ, KLHDC7A, LARP7, ZNF678, VN1R87P, CRIPTO, RP5-1155K23.4, IGF2BP1,
MTRNR2L11, CD24, PROKR1, PROKR2, MCRIP2P1, RP11-277E18.2, ZNF107, SNRPN, FNBP1L, JMJD1C, GABRA5, GABRB3, KLHL23, TET1, STK26, ACVR2B, PRKCQ, HPCAL4, CECR2, AC074290.1, UGP2, MTND2P40, OTX2, ZIC5, TAFA4,
MDN1, ZNF93, RP1-302G2.5, NLN, ZNF253, CRYGEP, YBX2, SINHCAF, PCDHA11, RP11-427P5.2, RIMS4, VRTN, ZNF121, SALL4, DIAPH2, CRIP3, NXF2, TRIM71, TMEM132B, ZNF525, SYT6, MATR3, HSPA4, KDM6A, POLA1,
PNMA3, NPM1, RP11-524C21.1, H2BC1, IGF2BP3, LRFN2, ZNF724, XAGE3, FAM169A, NFE2L3, MAGEA8, RBMY1B, KIF5C, GPC4, H2AC1, KCNG3, SLC25A13, TCF15, RP11-569D9.5, H2BC9, DPPA4, RP11-478C6.6, TMEM97, XRCC5, TMEM178B,
LUZP4, SLC7A3, VCY, VCY1B, CHML, ZNF649, SSX2, GULP1, TEX13B, GDAP1L1, RNF11P2, RARRES2P10, MSANTD3-TMEFF1, JPH4, TGIF2LX, FAT3, RARRES2P3, H2AC7, TEX19, MAGEB1, NLRP2, MSH6, OR4A16, SKIL, NMRK2,
RP11-276H19.4, PROM1, SALL2, PDZD4, ADGRV1, H2BC6, CRYGB, LDHB, JPH3, TP53TG3GP, ZNF462, ZNF826P, H4C6, RAB3C, OTOS, MRPS11P1, DNA2, LA16C-349E11.1, RCOR2, WDR3, SYT1, SERPINA5, H4C13, NUDT10, CHST4,
RP11-167P23.2, ADD2, CPNE9, DCP2, ZNF43, RAB11FIP4, AC020550.7, RP4-801G22.3, RP11-520B13.8, N4BP2, ACLY, MYCLP1, ZSCAN10, CFAP95, SMARCA5, GABRQ, G3BP1, RP11-554D14.2, HMGCR, H1-5, JADE1, ZNF883, ZNF721, NXPH2, RAB15,
JARID2, SPATA31D1, ZNF69, HTR2C, RP11-255A11.4, MED12L, CTPS2, KLKB1, TACR3, LAPTM4B, MT1H, TXLNG, ZYG11AP1, CGNL1, GHRHR, ZNF714, IGSF1, BUB1B, IMPDH1P6, LRP6, PRSS38, RP1-136J15.1, SMARCC1, PHF21B, NDUFB8P1,
ARID3B, PIK3C2A, DUX4L35, KCTD8, USP28, DLGAP5, OR4A11P, ZNF141, RP1-102G20.4, TDRP, CNTNAP2, SLC39A10, UNC13A, ABCB10P1, KDM1A, B3GALT1, HSD17B4, MIS18BP1, PCDH11X, ITLN2, PHC1, ANKRD24, ZNF737, GPR19, ZNF626,
PODXL, HSPD1, GPR160, TMEM167A, PDE9A, NKAIN1, FZD5, TNIK, RP11-405P11.1, ZNF589, KIF1A, H1-6, LRRN1, USO1, RP11-29H23.6, GFPT2, SAGE1, AIF1L, ANAPC1, NUCKS1, ADAMTS20, CTA-415G2.2, ADCYAP1R1, KIRREL2, TCEAL5
